WAGR Syndrome
Homo sapiens, Harmonizome dataset CTD Gene-Disease Associations

A chromosomal disease that is a nephroblastoma that results_in a rare genetic syndrome in which affected children are predisposed to develop Wilms tumor, Aniridia (absence of the colored part of the eye, the iris), genitourinary anomalies, and mental retardation. The condition results from a deletion on chromosome 11 resulting in the loss of several genes. As such, it is one of the best studied examples of a condition caused by loss of neighbouring (contiguous) genes. (Human Disease Ontology, DOID_14515)

Link: http://ctdbase.org/detail.go?type=disease&acc=MESH:D017624
Set type: disease
Association: gene-disease associations by manual literature curation
Measurement: association by literature curation

Genes (2):
DEL11P13, WT1
